Organism: Mus musculus
Source: Mouse Genome Informatics, Mammalian Phenotype annotations of single-gene genotypes

Genes whose perturbation gives this phenotype (3):
- Megf8 (multiple EGF-like-domains 8): Megf8<tm1.1Ddg>/Megf8<tm1.1Ddg> PMID:24052814
- Cyp26a1 (cytochrome P450, family 26, subfamily a, polypeptide 1): Cyp26a1<tm1.1Ptk>/Cyp26a1<tm1.1Ptk> PMID:11157778
- Far (first arch): Far/Far PMID:6662906

Phenotype: abnormal maxillary nerve morphology
any structural anomaly of the sensory nerve subdivision of the trigeminal nerve that transmits sensory information from the palate, upper teeth and gingiva, the skin between the palpebral fissure and the mouth, and from the nasal cavity and maxillary sinuses
Identifier: MP:0009799
Synonyms: abnormal CN V2
Parent terms: is a abnormal trigeminal nerve morphology
